Organism: Caenorhabditis elegans
Source: WormBase development annotations

Genes expressed at this stage: WBPaper00040986 (56):
unc-130, saeg-2, eor-1, moe-3, nhr-23, lsy-27, rbm-26, attf-4, nhr-68, die-1, nhr-25, elt-6, rad-54.L2, nhr-49, ttx-3, F21D5.9, dhhc-10, madf-10, gadr-1, myrf-2, alr-1, R144.3, lin-39, ceh-21, tbx-8,
ges-1, ceh-6, tps-2, glp-1, ceh-41, sup-37, lin-26, cep-1, mab-5, pal-1, ceh-16, elt-1, dsl-1, zip-8, nhr-69, pha-4, egl-27, sdz-28, ceh-43, egl-5, ama-1, mnm-2, pgp-3, cdc-5L, cnd-1,
fkh-4, C25D7.10, nhr-171, nfyb-1, swsn-7, C50F7.5

Life stage: 522 min post first-cleavage Ce
The time period encompassing the 522nd minute post first cleavage at 20 Centigrade with respect to Sulston's lineage tree.
Identifier: WBls:0000633
Parent terms: is a occurrent; is a C. elegans life stage occurring during 3-fold embryo; part of 3-fold embryo Ce
